# 2-hydroxyacyl-CoA lyase activity

Organism: Xenopus tropicalis
Source: Gene Ontology annotations
Aspect: molecular function
Evidence codes: IEA electronic annotation

Catalysis of the reaction: a 2-hydroxy fatty acyl-CoA = a fatty aldehyde + formyl-CoA. The reaction acts on 2-hydroxy-3-methyl-branched fatty acyl-CoA and 2-hydroxy-long-chain fatty acyl-CoA.

Genes annotated directly (1):
- hacl1 (2-hydroxyacyl-CoA lyase 1): enables, IEA

Identifier: GO:0106359
Parent terms: is a aldehyde-lyase activity
